# Mucins (MUCS)

Organism: Drosophila melanogaster
Source: FlyBase gene groups

Members (24):
dpy, js, Muc11A, Muc12Ea, Muc14A, Muc18B, Muc26B, Muc30E, Muc4B, Muc55B, Muc68Ca, Muc68D, Muc68E, Muc91C, Muc96D, Mur11Da, Mur18B, Mur29B, Mur2B, Mur82C, Mur89F, Sgs1, Sgs3, tnc

Identifier: FBgg0001180
